Organism: Danio rerio
Source: FishEnrichr library GO Biological Process GeneRIF Predicted zscore
Set type: genes predicted for the term from their co-expression with genes already linked to it

Genes (85):
itga5, prdm5, dvl2, fbn3, disp1, erbb2, prpf8, eng, akap12b, gspt1l, cers2b, trpv4, dusp6, kdr, hspg2, akt2, flt1, heg1, smarcc1a, chd7, ccdc80, smarca4a, krt8, sptan1, cemip2,
amotl2a, cad, tp53bp2a, epha4a, ror2, pard6gb, ppp2r3a, mmp15b, mcamb, gli2a, lamb1a, tie1, elavl1a, cdh2, frem1b, etv4, dag1, itga8, sox9a, lrp5, snai1a, cdh5, ctnna1, plxnb2a.1, myo18ab,
klf6a, ephb4b, rock2a, kdm6ba, vclb, pcdh18b, net1, adgra2, tfap2c, slc16a1b, igf1ra, atp1a1a.1, fgfr1a, gli2b, ephb4a, notch1b, vangl2, gpc4, fgfr2, lama1, tcf3a, stat3, sulf1, fermt2, wnt5b,
smo, col12a1b, hcfc1a, ep300a, myh10, hmcn2, il6st, igf2bp1, ajuba, macf1a

Set: negative regulation of protein kinase activity (GO:0006469)
